Organism: Mus musculus
Source: miEAA, miRWalk GO mature

microRNAs (4):
mmu-miR-425-5p, mmu-miR-9-5p, mmu-miR-7b-5p, mmu-miR-124-3p

microRNA set: GO0031115 negative regulation of microtubule polymerization
